Organism: Homo sapiens
Source: Harmonizome dataset DISEASES Text-mining Gene-Disease Association Evidence Scores
Set type: disease
Association: gene-disease associations from automated text-mining of biomedical literature
Measurement: association by text-mining

Genes (150):
CSH1, CSH2, PSG8, LGALS1, LNPEP, HSDL1, FLNB, GCM1, FUCA2, ESX1, IGSF3, FUCA1, CITED1, IGF1, ITM2A, DLX3, PLEK2, FLT1, SLC25A5, PSG9, INS, BNC2, DUSP9, HPCAL1, MATN1,
MNX1, MAMLD1, HLX, G6PC1, IGF2R, UTF1, SLC25A6, SLC38A1, IGFBP2, FOSL2, HOXB6, PRKAA2, SLC38A2, PHLDA2, TH, PGF, APOH, PRKAA1, LEP, DRAM1, ASCL2, IGFBP1, C1QTNF12, ALPP, FGFBP1,
ALPG, ALPL, DLX4, HOXA4, PROK1, MAP1LC3B, SLC2A6, AFP, RBM15, ANGPT2, BRD2, PFKL, F2R, DCTD, PPARGC1A, MED1, FSTL3, F5, MIRLET7D, PIR, PCK2, SLC6A6, PRSS8, HSD17B3, LGALS13,
LIPE, ULBP2, SOCS5, GLS2, PIGF, TEK, HSD3B2, PAPPA, MOGS, CDC37, BDNF, RGS5, CSAD, TMBIM4, RAB3D, SERPINA7, IRAK3, AKT1, PFKFB3, NRF1, EDN2, NTRK2, ST3GAL4, PCK1, TSPY10,
TSPY3, SOCS3, HOXB7, F3, AP1M2, LAMP1, F2, SLC67A1, NEUROD1, CDX1, AP2M1, RNF112, INTS11, NOS3, ACE2, PRDM1, SRPX2, FGR, EPAS1, KRT18, CFI, SLC2A9, PTHLH, FOXO1, ASPH,
AGA, NDUFAB1, UBR5, BECN1, IGFBP3, CFLAR, FGF10, PDX1, CPN1, SRY, PPARG, PROCR, TNNT2, GAS6, SLC2A1, PLIN1, ACE, FBP1, ADK, CASP6, REN, CCNB1, PIK3CG, SERPINF2, MBP

Set: placental insufficiency
A placenta disease that is characterized by insufficient blood flow to the placenta during pregnancy. (Human Disease Ontology, DOID_3891)
